Organism: Mus musculus
Source: miEAA, GO Annotations indirect mature

microRNAs (22):
mmu-miR-329-3p, mmu-miR-717, mmu-miR-15a-5p, mmu-miR-669n, mmu-miR-3057-3p, mmu-miR-3065-5p, mmu-miR-9-5p, mmu-miR-223-3p, mmu-miR-362-5p, mmu-miR-155-5p, mmu-miR-335-3p, mmu-miR-133a-3p, mmu-miR-592-5p, mmu-miR-466q, mmu-miR-362-3p, mmu-miR-425-5p, mmu-miR-136-5p, mmu-miR-30e-5p, mmu-miR-669g, mmu-miR-3097-3p, mmu-miR-340-5p, mmu-miR-669b-5p

microRNA set: cAMP-dependent protein kinase complex (GO:0005952)
